Organism: Homo sapiens
Source: Human Phenotype Ontology gene annotations

Genes with this phenotype in their diseases (48):
- ARSK (arylsulfatase family member K): mucopolysaccharidosis, type 10 (OMIM:619698, 2/4)
- BAZ1B (bromodomain adjacent to zinc finger domain 1B): Williams syndrome (ORPHA:904, very frequent)
- BRAF (B-Raf proto-oncogene, serine/threonine kinase): cardiofaciocutaneous syndrome 1 (OMIM:115150)
- BUD23 (BUD23 rRNA methyltransferase and ribosome maturation factor): Williams syndrome (ORPHA:904, very frequent)
- CLIP2 (CAP-Gly domain containing linker protein 2): Williams syndrome (ORPHA:904, very frequent)
- CUL4B (cullin 4B): X-linked intellectual disability, Cabezas type (ORPHA:85293, very frequent)
- DNAJC30 (DnaJ heat shock protein family (Hsp40) member C30): Williams syndrome (ORPHA:904, very frequent)
- DVL1 (dishevelled segment polarity protein 1): Autosomal dominant Robinow syndrome (ORPHA:3107, frequent)
- DVL3 (dishevelled segment polarity protein 3): Autosomal dominant Robinow syndrome (ORPHA:3107, frequent)
- EIF4H (eukaryotic translation initiation factor 4H): Williams syndrome (ORPHA:904, very frequent)
- ELN (elastin): Williams syndrome (ORPHA:904, very frequent)
- FGFR2 (fibroblast growth factor receptor 2): Saethre-Chotzen syndrome (ORPHA:794, frequent); Familial scaphocephaly syndrome, McGillivray type (ORPHA:168624, frequent)
- FGFR3 (fibroblast growth factor receptor 3): Saethre-Chotzen syndrome (ORPHA:794, frequent)
- FKBP6 (FKBP prolyl isomerase family member 6 (inactive)): Williams syndrome (ORPHA:904, very frequent)
- FZD2 (frizzled class receptor 2): Autosomal dominant Robinow syndrome (ORPHA:3107, frequent)
- GTF2I (general transcription factor IIi): Williams syndrome (ORPHA:904, very frequent)
- GTF2IRD1 (GTF2I repeat domain containing 1): Williams syndrome (ORPHA:904, very frequent)
- GTF2IRD2 (GTF2I repeat domain containing 2): Williams syndrome (ORPHA:904, very frequent)
- HNRNPH1 (heterogeneous nuclear ribonucleoprotein H1): neurodevelopmental disorder with craniofacial dysmorphism and skeletal defects (OMIM:620083, 1/1)
- HNRNPK (heterogeneous nuclear ribonucleoprotein K): Neurodevelopmental disorder-craniofacial dysmorphism-cardiac defect-skeletal anomalies syndrome due to 9q21.3 microdeletion (ORPHA:352665, occasional); Neurodevelopmental disorder-craniofacial dysmorphism-cardiac defect-skeletal anomalies syndrome due to a point mutation (ORPHA:453504, occasional)
- KRAS (KRas proto-oncogene, GTPase): cardiofaciocutaneous syndrome 1 (OMIM:115150)
- LIMK1 (LIM domain kinase 1): Williams syndrome (ORPHA:904, very frequent)
- MAP2K1 (mitogen-activated protein kinase kinase 1): cardiofaciocutaneous syndrome 1 (OMIM:115150)
- MAP2K2 (mitogen-activated protein kinase kinase 2): cardiofaciocutaneous syndrome 1 (OMIM:115150)
- METTL27 (methyltransferase like 27): Williams syndrome (ORPHA:904, very frequent)
- NCF1 (neutrophil cytosolic factor 1): Williams syndrome (ORPHA:904, very frequent)
- NOTCH2 (notch receptor 2): Hajdu-Cheney syndrome (ORPHA:955, frequent)
- NXN (nucleoredoxin): Autosomal recessive Robinow syndrome (ORPHA:1507, very frequent)
- OCRL (OCRL inositol polyphosphate-5-phosphatase): Oculocerebrorenal syndrome of Lowe (ORPHA:534, occasional)
- OFD1 (OFD1 centriole and centriolar satellite protein): Orofaciodigital syndrome type 1 (ORPHA:2750, occasional)
- PDE4D (phosphodiesterase 4D): Acrodysostosis (ORPHA:950, occasional)
- POLR1B (RNA polymerase I subunit B): Treacher-Collins syndrome (ORPHA:861, very frequent)
- POLR1C (RNA polymerase I and III subunit C): Treacher-Collins syndrome (ORPHA:861, very frequent)
- POLR1D (RNA polymerase I and III subunit D): Treacher-Collins syndrome (ORPHA:861, very frequent)
- PRKAR1A (protein kinase cAMP-dependent type I regulatory subunit alpha): Acrodysostosis (ORPHA:950, occasional)
- PTEN (phosphatase and tensin homolog): Proteus-like syndrome (ORPHA:2969, very frequent)
- RAI1 (retinoic acid induced 1): 17p11.2 microduplication syndrome (ORPHA:1713, occasional)
- RFC2 (replication factor C subunit 2): Williams syndrome (ORPHA:904, very frequent)
- ROR2 (ROR family WNT receptor 2): Autosomal recessive Robinow syndrome (ORPHA:1507, very frequent)
- RUNX2 (RUNX family transcription factor 2): Cleidocranial dysplasia (ORPHA:1452, frequent)
- SOBP (sine oculis binding protein homolog): impaired intellectual development, anterior maxillary protrusion, and strabismus (OMIM:613671, 6/7)
- STX1A (syntaxin 1A): Williams syndrome (ORPHA:904, very frequent)
- TBL2 (transducin beta like 2): Williams syndrome (ORPHA:904, very frequent)
- TCOF1 (treacle ribosome biogenesis factor 1): Treacher-Collins syndrome (ORPHA:861, very frequent)
- TMEM270 (transmembrane protein 270): Williams syndrome (ORPHA:904, very frequent)
- TWIST1 (twist family bHLH transcription factor 1): Saethre-Chotzen syndrome (ORPHA:794, frequent)
- VPS37D (VPS37D subunit of ESCRT-I): Williams syndrome (ORPHA:904, very frequent)
- WNT5A (Wnt family member 5A): Autosomal dominant Robinow syndrome (ORPHA:3107, frequent)

Further genes annotated to more specific terms (16):
- GNAI3 (G protein subunit alpha i3)
- SACK1H (scaffolding CK1 anchoring protein H)
- ATP6V1B2 (ATPase H+ transporting V1 subunit B2)
- KLK4 (kallikrein related peptidase 4)
- DSPP (dentin sialophosphoprotein)
- ENAM (enamelin)
- BMP2 (bone morphogenetic protein 2)
- ITGB6 (integrin subunit beta 6)
- FAM20A (FAM20A golgi associated secretory pathway pseudokinase)
- GPR68 (G protein-coupled receptor 68)
- MMP20 (matrix metallopeptidase 20)
- ADAMTS2 (ADAM metallopeptidase with thrombospondin type 1 motif 2)
- RELT (RELT TNF receptor)
- AMELX (amelogenin X-linked)
- KCNH1 (potassium voltage-gated channel subfamily H member 1)
- KCNN3 (potassium calcium-activated channel subfamily N member 3)

Phenotype: Open bite
Visible space between the dental arches in occlusion.
Identifier: HP:0010807
Synonyms: Absence of overlap of upper and lower teeth; Open bite between upper and lower teeth
Parent terms: is a Tooth malposition
Child terms with annotated genes: Anterior open-bite malocclusion (15); Frontal open bite (1)
